Organism: Homo sapiens
Source: CellMarker 2.0
Tissue: Skin
Condition: normal

Marker genes (4):
- ID2 (inhibitor of DNA binding 2): experiment (PMID 34363841)
- IL1R1 (interleukin 1 receptor type 1): experiment (PMID 34363841)
- KIT (KIT proto-oncogene, receptor tyrosine kinase): experiment (PMID 34363841)
- ZBTB16 (zinc finger and BTB domain containing 16): experiment (PMID 34363841)

Cell type: Innate lymphoid cell (ILCs), Skin
Papers: Single-cell analysis reveals innate lymphoid cell lineage infidelity in atopic dermatitis. The Journal of allergy and clinical immunology 2021 (PMID 34363841)
